Factor: CTNNB1 (catenin beta 1)
Organism: Homo sapiens
Source: ChIP-Atlas target genes
Method: ChIP-seq peaks within 1 kb of the transcription start site, averaged over public experiments; at most 1,000 genes are listed

Genes ranked by mean peak score (1000):
SP5, MTRNR2L2, MTRNR2L8, ELAPOR2, CER1, RGPD2, RGPD1, COMMD7, NKD1, COLEC12, SLC38A8, SOX17, KMT2A, ERCC6L2, DENR, CDK12, WBP1L, CDX1, CCR2, SNX12, AXIN2, NTMT2, ZNF76, TMEM177, LHX8,
BTBD10, SKA3, MRPL57, PSMD5, ZFP64, NPAS4, PAXBP1, TNFRSF19, HSPE1-MOB4, HSPE1, HSPD1, TTLL4, ZZZ3, CPLX2, H4C8, ILF2, STXBP4, COX11, DKK1, MTRNR2L9, QRICH1, DKK4, BANP, SLC25A11, RNF167,
SH3D19, NOP14, GRK4, PPP4R3B, SLC7A5, TMEM18, IREB2, MAPK14, ARF3, PRDX1, RPS11, TUBGCP5, IQSEC3, ZMYM3, MAP2K2, HTR5A, XKR7, GREB1, AMOTL2, TMEM209, STYXL1, KCNIP4, MARCHF7, ASXL1, AKAP11,
SULT2B1, PRSS23, UHRF2, DRC4, RESF1, RPS19, SEMA3C, HYI, MAD1L1, ZBED11, ANKFY1, CDC5L, ALDH3A2, DGKD, PTPN4, SCAMP5, PUF60, RASGRP3, NCOA6, VENTX, LUC7L2, PBLD, HNRNPH3, SNAP25, RPL12,
LRSAM1, CRYBB2, PGK1, MACROH2A1, TAS1R1, NOL9, REST, HSBP1, NCAPG, NAA38, RPL10A, ESRP1, GIMAP5, NAA35, CYB5D1, CDC14B, EIF5, EYA1, SP7, ARPC2, TIPIN, PRSS56, ECHS1, NANS, UTS2,
TACC2, ZNF587B, DAOA, ZFP36L1, SMG5, ERAP2, YAP1, TTC23, LRRC28, LGR5, FAM151A, RUMY4, ALDH7A1, NOL11, ZNF143, ARMC8, SH2B3, WDR73, MC1R, TNC, NANP, WBP4, ELF1, ACOX3, HOXB4,
PPFIBP2, ILF3, NCOA4, PACC1, ZBTB2, RUNX1T1, KNL1, AKAP1, CHAF1A, CMSS1, SCNN1A, MYEF2, CTXN2, GSTO1, MATR3, WDR74, SPATC1L, SLC25A4, SUGP1, MAU2, PSMD9, HPD, RC3H2, ANKRD13A, BAIAP2L2,
MMS22L, SLC15A4, RNF43, RNASE4, ANG, USP17L5, USP17L30, USP17L29, USP17L28, USP17L27, USP17L26, USP17L25, USP17L24, MTRNR2L10, ADAT1, TNRC6A, ELMOD1, DNAJC27, HERC1, FZD6, PFDN4, PURA, COQ9, CIAPIN1, SEPTIN7,
CCDC77, DEFA5, NPTN, BARHL1, FAM3C, COPB2, TADA3, ARPC4-TTLL3, ARPC4, SCRT1, HSPA4, XPC, LSM3, TLE3, LY6G6D, SLC7A8, NEK2, MAK16, SPDL1, STRIP1, TBC1D22A, DARS1, USP27X, SERINC3, CELSR3,
TCEA2, KBTBD6, SNX16, SPRTN, EXOC8, CYB5R4, SNX5, MGME1, PLA2G7, CAND1, ATF2, NEBL, GGH, ETFA, HNRNPH1, SMIM10L1, PRH1-TAS2R14, CFAP418, RAPH1, CEP350, KRTAP9-6, FSIP1, RFC5, GEMIN8, XPA,
GRB2, RAB3IP, GRHL3, RICTOR, ADTRP, SRCAP, RPS29, LOC730183, CCNC, DPY19L4, NFE2, INTS13, FGFR1OP2, HMGN4, CLSTN1, EEF1A1, CSDE1, SRSF10, MICU2, DCTN2, CFAP70, AURKAIP1, DBR1, USP53, KIN,
ATP5F1C, GBA1, NSUN3, DHFR2, UBE2Q1, LTV1, RPS6, LARGE2, RBM15, SEC62, DDX11, GLCE, SPDYE14, SPDYE10, LAMP1, MBTPS1, SIPA1L1, MED1, ZBTB38, MAB21L4, EGFLAM, ANKRD13C, TRIM37, TTC32, BAIAP2,
INTS5, VDAC3, IFRD1, YOD1, MAP10, TARDBP, PXMP2, POLE, RPL17-C18orf32, RPL17, WNT5B, ZNF343, ZCCHC14, DLG2, AK4, C10orf90, KSR2, TACC1, RPS7, ERGIC2, SLC35B4, MIS18A, ZSWIM6, DDHD2, VMP1,
PTRH2, WDR77, ATP5PB, FAM227B, DTWD1, HSPH1, RCC1, GLRA1, ZFP91, C1orf174, POLR2J3, YJU2, MDGA1, INPP4B, HIBCH, RGPD6, L1CAM, SUPT5H, TP53TG5, ZNG1E, TRAPPC2, OFD1, DCT, PHYH, KIAA1191,
PLOD2, SEC22C, WASHC4, UBE2D3, CCNJ, SLC35E2A, TYMSOS, TYMS, ZBED5, SLC25A28, KIFC3, ZNG1C, RGPD8, RGPD5, TBC1D5, SMIM3, ZNF219, AP4E1, RFC3, PALD1, POC1B-GALNT4, ERICH6, ROCK2, ZFC3H1, THAP2,
WDR27, C6orf120, PEX3, ADAT2, RFFL, LPXN, DYNLL1, MRPS7, GGA3, TLE4, EIF1AD, BANF1, GORASP2, UBR3, USP39, ARHGAP31, GDI2, NR2F2, DLC1, UPF3A, C5orf24, PDE4D, HAS3, HMGB4, ZNG1F,
KRTAP3-1, CGGBP1, EFHC1, POLDIP3, HINT3, TRIP4, PCDHGC4, PTPN1, AGA, FIGNL1, LACC1, CCDC122, TCF20, HMGB1, ZNF346, SRRT, INTS12, GSTCD, VPS52, RPS18, ZNF614, USPL1, BRWD1, PSD3, COMMD2,
ANKRD44, TGOLN2, HELLS, H3C10, NKTR, C6orf89, TCHP, MRPL21, IGHMBP2, IMP3, DIDO1, ATF7-NPFF, ATF7, APOL3, GID8, ASH2L, LIX1, USP54, CCDC92, ADNP, SMARCAL1, ZNF654, SRRM3, MAP3K12, CENPB,
CDC25B, SLC44A1, DCAF10, SMC5, GALNT4, ASPH, SRP19, MED23, DSTYK, TMCO1, SST, CHML, ALPK2, EIF4A3, OR2A7, NUF2, CYP4F11, RPL27A, MRPL40, HIRA, MESP1, SOWAHB, SLX4IP, PSMD6, MCHR1,
GRWD1, FRA10AC1, TBXT, PSMD2, TRDMT1, IL17RD, SLC16A1, MRPL44, MLLT6, INKA2, ACVR1C, EHD1, TUBA1C, EMD, DDX20, SLC39A3, MRPS18C, HELQ, PDRG1, LIN28A, POLR1H, H2AC19, H2AC18, NT5C2, RAB33B,
SAXO1, RRAGA, POP7, EIF2D, ING1, AGL, TAOK1, CPPED1, SH3BP4, OPA1, FASTKD2, DRG2, ELAVL2, MRPS23, ICMT, SNX17, EIF2B4, SLC12A2, MAPK8IP2, STX16, PPP1R12A, ERAP1, SIRT5, PIMREG, SLITRK3,
DDX59, TMEM41A, SREK1, H2BC8, H2AC8, CDC20, AHCTF1, SP9, USP30, NEUROD4, STX6, NDUFA7, FAM135A, IGDCC3, ACCS, SPATA9, RHOBTB3, RBPJ, CCT8, MRPS15, SCARB2, FAM47E, POLR3E, SEMA5B, CLTC,
BMP2, SAP18, SMAD7, DZIP3, CIP2A, GJA10, NFE2L2, UGT1A5, MICOS10-NBL1, MICOS10, SLC25A24, MYO1B, PCMTD1, CAPN7, SF1, CPNE4, PRKDC, MCM4, ZNF668, ATL3, DCP1A, CCDC88A, METTL8, DCAF17, STX18,
ZYG11A, CUL3, PTPDC1, ADA, DNTTIP2, NFYC, RUMY1, CAB39L, RHOC, SLC35E2B, DUSP4, NME1-NME2, NME1, PLEKHM3, HPCA, SLC25A26, LSM14A, MAGOHB, PSMG2, H2BC18, CEP76, REV3L, ZNF609, HPSE, MYL12B,
SNRPB2, NEMF, RPS27, PHF3, SRD5A3, PFKFB2, NME4, SYNPO2, CORO1C, COPS7B, SAR1A, TAB2, NAV3, HASPIN, SURF6, SLC24A1, ITGB2, INTS14, ZNF697, BCAS3, ATF1, SLC35A5, DCLK1, ATG3, ACOX2,
GOLT1A, EPHX1, CYP1B1, PALS1, SF3A3, MEIS2, MCC, E2F6, SNAP47, METTL16, JMJD4, BCL9, CHGB, DCLRE1B, AP4B1, TEKTL1, MTF2, CNP, FGF18, ITIH6, TEX14, RAD51C, LSM8, ZNF462, ZSCAN25,
RBM4B, NAPEPLD, MRPL3, IKZF5, ACADSB, ADPGK, AKIRIN1, ZNF367, AP3S2, MRPL12, STK38L, PPID, EIF4A2, RPS28, ETF1, GOLM1, WNT6, GTF2H2C, ELAPOR1, CFAP276, SUSD6, EPHA10, CTNNB1, ZKSCAN2, OR2A4,
PPM1G, MRPS31, RTTN, NUP54, CLP1, CHUK, PKHD1L1, SVOP, HERPUD2, SLC33A1, PIGW, MYO19, METTL9, SELENOH, LTA4H, MTRNR2L1, TTYH2, SNRNP70, SH3BGRL2, PHIP, SETDB2, RAD54L2, ITGB3BP, EFCAB7, ABCB4,
RPL26, TMEM183A, FAM133B, EXPH5, ETV4, ZNF827, POR, ZNF286A, PARPBP, NUP37, MPC2, DCAF6, MTRF1L, AMER1, MIXL1, MEF2C, ANKRD36, PROSER1, NHLRC3, THAP1, FUBP1, DNAJB4, CALM2, ZBTB45, CCDC59,
ANKRD1, H4C15, H4C14, IQCH, AAGAB, MARCHF4, NSDHL, CETN2, UGGT2, SUV39H1, COASY, HDAC6, NRBP1, H4C16, EXO5, SLC35A3, PTAFR, FSHR, COL6A1, PARP2, ZNF341, NOC3L, SSBP1, CDK5RAP1, ZNF420,
NCAM1, FANK1, LRRC37A3, HOXC5, ADSS2, RUVBL1, PKM, FOXP2, TSLIG3B, CYSLTR2, DNAJC25-GNG10, DNAJC25, TIMMDC1, LIN7C, ILDR1, GTF2H2, NDUFS7, SVEP1, JOSD2, RRM1, PYGO1, CEBPB, CLPTM1, MECOM, POLG,
AKAP9, LRP2, NHSL3, TMOD3, TBC1D19, CNGA4, HMGB3, PLAGL1, YY1, FAN1, CDCA7L, TMEM242, SPNS1, PCSK1, PAQR3, TIGD1, SRSF5, EIF4E2, ATR, NBPF1, NDUFC2-KCTD14, NDUFC2, SLC39A7, RXRB, NDUFS3,
MEPCE, KBTBD4, SMARCD2, RPS15, TSEN15, IST1, COX16, PSMD3, CCNT1, WDR11, TAB3, RAPGEF2, SLC35G2, NUDT19, GTF2A1, FUNDC2, NKRF, SMC1A, RIBC1, DYNC2LI1, TOR1AIP1, CST9, ANAPC4, CCDC182, RSL24D1,
LSM5, TFAM, SNRPB, SLC3A2, NR1H3, N4BP2, ACP2, RMI1, HNRNPK, TATDN3, NSL1, PPP1R42, NSFL1C, GNAL, NODAL, TSPYL5, SMC4, NCOA7, LANCL2, SLC25A40, RGMB, DBF4, RPIA, TMEM123, H2BC11,
H2AC11, DNAJA3, NAA20, COL4A4, COL4A3, MINDY2, YBEY, MCM3AP, DDX42, CCDC47, ADK, AAR2, ANK2, SETD5, DMAP1, PPP5D1P, CALM3, COX7B, B4GALT7, PTPMT1, CELF1, NFATC3, LIMS1, ZC3H6, GPBP1,
EIF2AK2, CADPS, IFT80, CEP63, ANAPC13, MOB4, CCDC150, NDNF, HES1, IFT46, UEVLD, SHPRH, CNPY1, SMC1B, RIBC2, WDR36, TRPM3, RAB7A, REXO4, TOP3B, TMEM245, TTC14, FAM228B, BRDT, PPM1D,
ANGPT2, UGDH, CCDC107, WWOX, ENOSF1, ZSCAN22, RBBP5, BZW1, FZD1, EFR3A, TMEM106B, PFN2, GSN, GARS1, ANKEF1, SSR4, SOWAHC, IDH3G, VWA5A, RPS3A, NOTCH2NLA, NMRAL1, HMOX2, ARMC2, NUDCD3,
FRAS1, SLX9, ADAMTSL2, WDTC1, MYPN, HOXB3, TGM6, S100A10, SP8, OTUD7B, TTC21B, ANKRD36C, USP15, PNN, MTDH, LEMD2, DHX37, TRIP10, PLK2, SF3B6, PPP1R9B, RFX4, ZNF354B, MKRN2, CDCA7,
SNRPC, PTPRN2, BMS1, ZNF850, RPL7A, PET117, MED22, KAT14, SPAG9, LRMDA, H2BC21, H2AC20, TSC1, SLMAP, RPS2, PLEKHA8, MFSD8, GFI1B, ABHD18, SSH2, PSG1, CLCC1, CELF2, MAP3K7, CCNG1,
CHIC2, ITGB1BP1, CPSF3, SMPD3, ZBTB25, ZBTB1, LAMP3, DHX40, LHX4, CALB1, MIA3, CENPC, CYP51A1, TOR1A, TACO1, OBI1, MAN2C1, U2SURP, HOXC8, COQ7, WDR59, NOP16, HIGD2A, GPATCH3, SLC14A2
